pineal parenchymal tumor of intermediate differentiation
Rattus norvegicus, Rat Genome Database disease ontology annotations

Identifier: DOID:5030
Synonyms: pineal parenchymal tumour of intermediate differentiation
Parent terms: is a pineocytoma; is a pineoblastoma
Evidence codes: ISO sequence orthology

Genes annotated directly (2):
- Atrx (ATRX, chromatin remodeler): ISO from ClinVar PMID:27993330
- Kbtbd4 (kelch repeat and BTB domain containing 4): ISO from ClinVar PMID:27993330
